Organism: Homo sapiens
Source: CellMarker 2.0
Tissue: Placenta
Condition: normal

Marker genes (7):
- AIF1 (allograft inflammatory factor 1): single-cell sequencing (PMID 28830992)
- CD14 (CD14 molecule): single-cell sequencing (PMID 28830992)
- CD163 (CD163 molecule): single-cell sequencing (PMID 28830992)
- CD209 (CD209 molecule): single-cell sequencing (PMID 28830992)
- CD53 (CD53 molecule): single-cell sequencing (PMID 28830992)
- CD68 (CD68 molecule): experiment (PMID 32973787)
- CSF1R (colony stimulating factor 1 receptor): single-cell sequencing (PMID 28830992)

Cell type: Macrophage, Placenta
Cell Ontology: CL:0000235
Papers: Integrative single-cell and cell-free plasma RNA transcriptomics elucidates placental cellular dynamics. Proceedings of the National Academy of Sciences of the United States of America 2017 (PMID 28830992) | Altered Levels of Decidual Immune Cell Subsets in Fetal Growth Restriction, Stillbirth, and Placental Pathology. Frontiers in immunology 2020 (PMID 32973787)
